SB220025
Homo sapiens, DGIdb

Targets (31):
- YES1 (YES proto-oncogene 1, Src family tyrosine kinase): DTC
- PRKACA (protein kinase cAMP-activated catalytic subunit alpha): DTC
- ERBB4 (erb-b2 receptor tyrosine kinase 4): DTC
- PRKD2 (protein kinase D2): DTC
- CSNK1D (casein kinase 1 delta): DTC
- RET (ret proto-oncogene): DTC
- IRAK1 (interleukin 1 receptor associated kinase 1): DTC
- LIMK1 (LIM domain kinase 1): DTC
- MAPK9 (mitogen-activated protein kinase 9): DTC
- SGK2 (serum/glucocorticoid regulated kinase 2): DTC
- MINK1 (misshapen like kinase 1): DTC
- CLK4 (CDC like kinase 4): DTC
- MAP4K4 (mitogen-activated protein kinase kinase kinase kinase 4): DTC
- CSNK2A1 (casein kinase 2 alpha 1): DTC
- MELK (maternal embryonic leucine zipper kinase): DTC
- DYRK3 (dual specificity tyrosine phosphorylation regulated kinase 3): DTC
- CLK2 (CDC like kinase 2): DTC
- CSNK1G2 (casein kinase 1 gamma 2): DTC
- STK3 (serine/threonine kinase 3): DTC
- KDR (kinase insert domain receptor): DTC
- PIM1 (Pim-1 proto-oncogene, serine/threonine kinase): DTC
- CSNK1A1 (casein kinase 1 alpha 1): DTC
- PRKCG (protein kinase C gamma): DTC
- MAPK14 (mitogen-activated protein kinase 14): inhibitor; GuideToPharmacology
- MAPK1 (mitogen-activated protein kinase 1): DTC
- LYN (LYN proto-oncogene, Src family tyrosine kinase): DTC
- PRKD3 (protein kinase D3): DTC
- LCK (LCK proto-oncogene, Src family tyrosine kinase): DTC
- MAP4K5 (mitogen-activated protein kinase kinase kinase kinase 5): DTC
- FLT4 (fms related receptor tyrosine kinase 4): DTC
- GSK3A (glycogen synthase kinase 3 alpha): DTC
